Organism: Mus musculus
Source: miEAA, GO Annotations indirect mature

microRNAs (11):
mmu-miR-34b-5p, mmu-miR-344d-3p, mmu-miR-410-3p, mmu-miR-466l-3p, mmu-miR-340-5p, mmu-miR-377-3p, mmu-miR-344e-3p, mmu-miR-19b-3p, mmu-miR-342-3p, mmu-miR-30e-5p, mmu-miR-15a-5p

microRNA set: protein tyrosine phosphatase activator activity (GO:0008160)
